mitotic spindle polar microtubule
Schizosaccharomyces pombe, Gene Ontology annotations

Any of the mitotic spindle microtubules that come from each pole and overlap at the spindle midzone.

Identifier: GO:1990537
Parent terms: is a polar microtubule; is a mitotic spindle microtubule
Aspect: cellular component
Evidence codes: IBA biological aspect of ancestor; IDA direct assay

Genes annotated directly (4):
- ask1 (DASH complex subunit Ask1): is active in, IDA (existence overlaps mitotic metaphase) PMID:18256284; IDA (existence overlaps mitotic anaphase) PMID:18256284
- dam1 (DASH complex subunit Dam1): is active in, IDA PMID:16079915; IDA (existence overlaps mitotic metaphase) PMID:18256284; IBA
- dis1 (TOG/XMAP215 microtubule plus end tracking polymerase Dis1): is active in, IDA (existence overlaps mitotic anaphase B) PMID:34080538
- klp2 (kinesin-14 family minus-end directed microtubule motor Klp2): is active in, IDA (existence overlaps mitotic M phase) PMID:32327557
